# intermediate stratum of AOB

Organism: Mus musculus (genes given as human orthologs)
Source: Harmonizome dataset Allen Brain Atlas Adult Mouse Brain Tissue Gene Expression Profiles
Set type: tissue
Association: gene-tissue associations by differential expression of gene across tissues
Measurement: gene expression by in situ hybridization

High expression (1368):
TOP2B, WIZ, DCLK2, SARNP, SYMPK, DESI1, KIF2A, PCDHB8, HNRNPH1, BPTF, STX1B, SLC35G6, ZEB1, DENND5B, NUP107, TEX35, ANO6, TEPSIN, CLCN1, RAP2A, SYVN1, ART1, HEATR5B, ZNRF1, CPA6,
CNNM4, ZMIZ2, WDR20, H2BC4, ZDHHC24, EYA3, FGF12, RAC2, SMARCAD1, ACIN1, H1-3, GNG4, VSIG2, NDNF, GPRC5B, ZKSCAN3, CAPN6, CDIN1, SLC12A6, TET1, METTL2A, MNT, FOXN4, BRMS1, SP2,
C11orf96, TAFA3, RRAGD, USF2, CDK13, ABR, ALX4, GTF2A1, PRIMPOL, CIC, CDS1, KDM6B, RASA1, ARF5, MALT1, APC, CLCN3, TSHZ1, GCDH, MAN2C1, ANKRD23, SH3BP4, SCGN, FAM171B, ZNF335,
NAA25, AFG2A, SLC9A9, NPHP1, KCNH5, EID2B, PCDHA10, EML5, B9D2, TTYH3, SERINC5, ATXN3, IGSF3, TAB1, ZNF583, GALNTL6, RUNX1T1, SLC12A9, TRIM44, ADRA1A, EVI5, MEIS2, STOX2, SLF2, IL1RN,
DNMT1, TEX38, PCDHGA9, QRFP, ARID1A, GRIP2, TMCO6, SYNGAP1, CHD3, RASA2, RUSC1, CNTNAP3, NEIL1, SMC3, SYNPR, HDAC5, CIAO2A, GMEB2, TBX21, CLCN7, KCNB2, RB1, REV1, CEP170, ABHD13,
CACNB3, HUS1, USP6NL, AMIGO1, IREB2, C8A, BATF2, CDK12, PCDHGA10, FASTKD3, MKNK2, GAREM1, MGA, ZNF512B, SOX4, NRROS, CTBS, UBALD1, YTHDC1, MED26, RC3H1, RFC2, PROKR2, SIM2, INTS14,
CAMK1, INHBA, CCDC57, SIPA1L1, JAK2, NFXL1, MSL1, FAF2, RASSF8, MYBPHL, PHF21A, CACNA1D, HMGN1, ZNF287, DSCAML1, SNAI3, FOS, TTPAL, CACNA1C, PPP1R16B, GRIA2, CSDC2, GRB2, LHX9, CCDC12,
NUP93, SPATA32, KMT2C, SAFB2, CELF2, C1QTNF12, PLP2, PRP4K, NCAPG2, HACD2, ZFTA, PACSIN2, ZNF469, ANKLE2, CPNE4, ITGA1, CACNA1H, MS4A13, TSLIG3B, KCNK5, DPP6, SFI1, IPO13, HOXC8, HAT1,
H2AC25, PLPPR5, ZFAT, CCSAP, DLG2, CSNK1A1, RAB11FIP4, KCNV1, VPS37B, CIMAP1C, ADAMTS19, INSYN2A, PTP4A1, HSF1, CBY1, ZP1, UFL1, KIF2B, ITGAV, RAB8A, NRIP3, ZNF146, PDLIM7, CAMSAP3, ZNF202,
SLC22A16, ACKR2, HTR7, CMKLR1, ZSWIM9, CCDC88A, ZNF799, MAP6D1, KANK3, PANX1, BTAF1, ZNF266, KDM3A, ENDOV, PPP3CC, ZNF608, CACNA1E, NUP214, SRRM4, SBF2, GRAMD2A, ZNF704, NAT10, KLHL3, COL23A1,
CAMK2B, TGM6, PCDHA9, PCBP3, RBM44, IST1, KCND1, SLFN12L, TNFAIP8, CETN1, YPEL4, SP8, OR10V1, TSPOAP1, BCLAF3, ACVR2B, ARHGEF17, RADIL, EOMES, OTOP1, ALG8, AKAP8L, PROP1, GRM8, FXN,
PTPRN, LGR6, TRIM33, ZEB2, MCL1, STXBP6, ACTL7A, IFT27, ARHGEF11, SEMA3A, PTPRO, MYO1G, SMARCE1, CYP8B1, C2CD5, PCDHGA11, ZDHHC13, SLC25A19, KLF3, CLVS1, CEP20, UBE2D3, H2AC4, PTPRK, INCENP,
PRMT2IP, KCNF1, NUP133, PLEKHA5, SLC2A12, GHDC, MXD3, CPA2, NAV1, SIAH2, DUSP14, DNAL4, SKIC3, CTBP2, PCDHB5, PLCG1, ZDHHC17, TJP1, LAMA3, VWDE, TMEM253, SH3TC1, GAPT, YBX1, CDHR1,
RASA3, CPNE6, GPSM1, MPP2, PPFIBP1, SEC14L1, MAP3K1, TPH1, FAM184A, ABL2, BRCC3, ZFP1, NFATC1, INTS10, MACROD2, PEX26, LRFN3, PAX2, PIWIL2, DLGAP4, DSC1, RAD17, FILIP1L, FAM20C, EPC1,
DACT1, TCF23, FMN2, UGGT2, PITPNM3, FDXACB1, ROBO2, RBM20, VAV2, ZDHHC19, UBD, SLCO5A1, SYNGR4, OSBP, PPP4R2, SMAP1, SOST, DOT1L, LRRC30, PIRT, CACNG5, ZNF516, ADCY8, PPP1R26, MAB21L3,
ISOC1, NPAS4, ADAMTS7, KIF26A, ERVFRD-1, CRX, ADAMTS5, HPSE, RBM15, CASK, LPCAT1, TMEM39B, UHRF2, PCDHGA1, DCAKD, DPP10, NPFFR2, CSN3, PPM1J, PSRC1, SFPQ, CD200R1L, SYT10, ZNF32, PLEKHA1,
LATS1, DLL1, ACSM4, NOP14, LMNB2, UBE2E3, STK38L, PPM1E, CNPPD1, SIAH1, SNTG2, DUSP9, PHF6, TCP11L2, TERB2, ATP6V1G3, ZFP36L2, MED13, LAS1L, NET1, HIVEP2, RHOQ, HCN3, NMB, MYCBP,
WDR19, TCF12, PCDHA4, LTBR, HS1BP3, CD22, IFT140, CNN3, CRMP1, TMEM91, ABCA12, LRRC7, TNKS2, ABT1, SNW1, PCDHA7, ZC3H7B, CABP2, ZNF3, KHDRBS1, FEZ1, METAP1D, SLFN5, RINT1, PCDHGA5,
MCMDC2, LYPLAL1, BMP2K, TLNRD1, KRT75, ARX, ZBTB7C, TXLNB, PLEKHA2, BCL2L13, STEAP3, MED13L, ZNF205, PLEKHH2, TAF15, HEYL, GABRA5, LCA5, CIB1, TMEM181, ZBTB5, GAD1, QKI, PRR16, CEP89,
CHST14, LRRC55, USP27X, ANKRD42, NTN3, SSPN, H2BC17, PYCR1, TADA3, TRDN, KIAA0513, GCNT1, MAPKAPK3, DCX, PBX3, RNF41, CPM, SKA2, RSAD1, ZC3H11A, RIOX1, SOX9, GARIN5B, UBALD2, ACVR1,
CCDC169, LRCH2, SMIM7, TAS2R31, ATP4B, BAMBI, TP63, RNF216, CHST4, TCHP, B4GALT2, LRRC2, NCF4, GLI1, INO80, TXNDC16, HOXA3, BEND7, RLF, ZNF827, SALL1, MED23, ZBTB41, PTGES, PRSS27,
ZNF445, KIAA0753, ASAP2, FERD3L, RMP64, C11orf52, UBE2E2, IL20RB, CARNMT1, LRCH4, SCAP, COX7A1, DRC7, RAD51C, HSPA12B, VPS9D1, MAP2K1, SCGB3A2, PALM, CDC42EP3, SRSF2, PTGR1, CNIH4, PRRC2C, GID4,
SOX12, TNFRSF19, TBC1D21, SEC14L2, ITGB8, MDH1B, FCHSD1, KYAT1, PEX11A, NFATC2, CLCA2, CDC42SE1, MYF6, LGSN, IQCC, DNAJB5, GLYCTK, RNF223, OR2V2, KCNH3, SAG, PURB, PPEF1, ARHGAP6, TIAL1,
TSGA10, SOBP, CPSF4, TBX19, C1QTNF4, TET2, OTOP2, URM1, SPTBN4, DMAC1, MSL2, BICRA, TRADD, MTO1, HIRA, TENT4B, OVCA2, ZNF503, ZNF775, ZBTB12, KDELR2, COL24A1, GNRH1, DNAH11, ADGRB1,
MARK3, ELF3, KAT6A, PIK3CB, LLPH, SERTAD4, BRD2, NKAP, DPPA2, DLGAP1, MORN4, GAPVD1, PHKA1, PHRF1, COMMD10, OIP5, OPCML, RTBDN, BTG2, STKLD1, NUMA1, C11orf24, KCNJ3, ENTPD8, MAPKBP1,
CARMIL1, PSCA, TTC8, RGL1, TNPO1, SMYD1, SMARCD1, TMC2, PHF2, MXD4, TBL1X, ATP11C, ATAD2, PKHD1L1, LIN7C, RGR, NEU4, ADAM33, SESTD1, MAMDC2, EFCAB5, TNFRSF8, PCED1A, SHKBP1, OR11A1,
KLF11, IFFO1, ZAR1, AEBP2, NECTIN1, OR4D6, BUB1B, LGR5, TIMM44, GPR61, ZNF292, PRDM1, PLCB2, SLX9, UBQLN3, TEX44, BBIP1, PTEN, KRT36, TSLIG3A, MGME1, SHISA7, FBXO43, RNF7, GRB14,
SULT1B1, TP73, UMOD, MAPKAPK5, LRP2, CHRNG, NEK8, TCOF1, ULK1, SETDB2, SLC25A53, RPTOR, TEX264, FCRLA, PCDHA6, SNX24, GNAI1, FPR2, TRAFD1, DUS3L, FURIN, BLOC1S3, TNF, STK10, RAP1B,
IL36B, YIPF1, PHC2, PELP1, SPATA46, PCDHGA4, TNIP3, FGF4, SP3, PRCP, CENPE, DMRTC2, PI16, PAX6, USP12, NUP85, XRN1, C16orf46, PPIL4, CENPB, CYP1A2, GPRIN1, E2F8, CEACAM19, CHRNA10,
RHBDL3, NSD2, GMIP, KCNK6, HOXC13, FAM219B, PM20D1, KY, ELFN1, CXorf66, ZBTB43, PTDSS2, ZC4H2, CDCA8, PAN3, CLDN4, BTBD7, LCOR, MS4A2, WDFY1, NANOS1, BBS5, PLEK, CASP3, ALG10,
RRM2B, POLD3, OXSM, CDK2AP2, NAALADL2, UBA7, SRSF10, ADGRE1, SLC7A8, NR4A1, C3orf18, KLHL30, BMP10, POGK, ANAPC11, GP1BA, CHRM2, LALBA, ADAM21, HNRNPA2B1, C6orf120, HMCN1, A4GNT, PLIN1, GRIK3,
STAT5B, BMPR1A, DCAF17, SARM1, C4orf17, CBLL1, TRPM7, PPIC, LOC728763, INTS6, NR1I2, DDX20, SOX30, CTDSP1, NKAIN1, UQCRQ, DMGDH, SEMA6C, SLC12A1, ENPP1, TMEM151A, GDPD5, TMEM71, EXTL1, TAS2R13,
MAZ, TLL2, RNF212, DISP3, RHPN2, ARL2BP, FCGR1A, ASTE1, SMARCA4, NCOA5, ASIC1, DLX1, FST, CNBP, ATN1, VAMP3, NUBPL, PHIP, LOC100506944, NAALADL1, SLC6A17, TSPEAR, SEC22A, OVCH2, CDKN2A,
MAIP1, CSE1L, FCER1A, OR8D4, EDNRB, GNGT1, INPPL1, KCTD20, ZBTB44, CLN6, SEBOX, PCDHGB4, RSPH6A, PCDHGA8, SLC38A9, XYLB, CD37, RASA4, PPP1R3C, GKN2, SOS2, JMJD6, ZDHHC18, IFITM5, CHODL,
DDX6, TMEM243, ITGA6, TREM1, AGBL2, PDE4DIP, DRG1, NBEAL2, CYP4F2, JPH2, CALB2, ZWILCH, SIK2, HOMER2, XRCC3, DLG1, PSME2, TMEM236, GALC, CR2, HECTD4, UBE2W, PIM1, ATP12A, CHRNA3,
CYP27B1, TRIM6, IL6, INTS2, SMAD9, IGLON5, PPFIA1, ZNF787, IKBKG, NAIF1, LUC7L3, HOXA10, A3GALT2, EIF2AK4, MGMT, HDAC9, BCL11A, PPP1R18, GATA5, RETREG3, DPP4, POU3F4, AIG1, FYB1, ARGLU1,
APOLD1, NFAT5, ARHGAP33, UNK, SCUBE1, FABP1, SIRT4, BARD1, TWNK, PKN2, TPR, WASF1, LIPH, IL1B, GNGT2, AFP, RNF169, TRAF4, MAT2A, CYP20A1, ARFGEF1, DMRTA1, RAPGEFL1, FER1L5, PRR29,
SEC14L3, ERI1, EHMT1, AJAP1, AASDHPPT, ZNF646, GNAI3, RTL1, IRF4, AIMP1, EPHA3, EHD2, PLEKHM3, TCFL5, LPAR6, GALNT4, GIPR, DPEP2, ZCCHC8, SLC17A5, ZKSCAN5, TCTN2, FNDC7, SLC22A14, MYOG,
ZNF777, GUCY2F, OTX1, ZNF560, USP43, ERAS, GDPD4, LRRC4C, TOB2, ZNF668, SGF29, OOSP2, SLC9A5, NEUROD2, PRDM4, IRF2BPL, TOP1, PHF3, RASL11B, SPMIP10, CGGBP1, MIDN, TATDN2, FASTKD2, GPR174,
VIPR2, LILRB3, RAB8B, SPMIP5, NGRN, GPR141, ARG2, EFNA4, INPP5J, MAB21L4, TNNC1, PCIF1, PCLO, NOTCH2, CHERP, NPC1L1, RTP1, TBX4, NR6A1, DYNLT1, TNRC6B, FLVCR2, ETV4, VPS37D, BPIFA2,
HOXB5, ATXN7L2, MED20, GLIPR2, KBTBD12, SNX7, MAP7D1, FMO3, ZMYM1, KRT39, DNM1, NOL4L, POMT1, TRMT1L, HBP1, MMP25, KDM5C, FAM124A, ATP2B4, SFMBT1, YES1, H2AC15, TLR2, CNRIP1, CARD6,
SELP, IBTK, SEC24C, NUMB, NPR1, NEK9, SYT6, ZBTB40, PNN, CNPY1, PSPC1, CHST11, MCUB, GPR149, ZSCAN12, INSM1, ZNF276, C5orf47, SNAPC2, HEY2, ARHGAP31, ITSN2, CGAS, EYA1, PEBP4,
PNPLA1, NMUR1, GP6, PTPRZ1, NOB1, ADAMTSL1, DHRS3, SREBF1, LCN8, IGFBP5, CXADR, OPA3, CBLIF, MED22, MOB3C, HHEX, UBQLN4, AMELY, XPR1, RAB23, DUOXA2, EHBP1, KCND3, EPO, DUSP5,
UQCC4, KRT71, XPOT, SYBU, TOR2A, KPNB1, ZNF148, ELP6, POLG, ATXN7, GCM1, METTL27, C18orf54, NUP98, SYT17, OR10P1, ZFP36L1, IKZF4, CCDC191, E2F7, SLC16A2, UBP1, KIF6, BICDL2, DHX32,
ZNF236, SAP130, C1orf185, CNKSR1, DHX40, LIMA1, CIRSR, PER1, ELL, ZC3H4, ZNF22, FABP6, TANC2, BRPF3, SLCO4C1, CCNT2, SNRNP200, SLC1A3, CCDC33, DTX3, TRIML1, CPSF1, MMS19, SLPI, PLCE1,
TCAF1, TYROBP, PPDPF, PRKG1, KCTD19, LRRC63, ANKRD6, DOLPP1, TRIM24, GPR156, SLFNL1, DIO3, JDP2, GLDC, CTCF, CLIC4, HDDC3, FGD1, FBXL14, PIGS, SPATA31G1, ZNF710, ACTR5, LIN54, SORCS3,
CNOT9, RAB32, RSBN1, CIRBP, INS, ATRX, ARNT, CIMIP6, EDN2, DCLRE1C, MFGE8, RBM26, CEP85, ORC4, DNMT3B, NOBOX, ZNF319, STK39, FAM163B, TBC1D22B, CHST15, SLC22A3, LYG2, TRPM1, RNF146,
ZNF407, BDKRB1, RNASEL, PATL1, CDCP1, CNOT3, BPIFB6, TIAM1, FBXL7, REM2, JAM2, DLGAP3, LGR4, CEMIP2, FRZB, TMA7, ITGAL, PABPN1, HUS1B, ARFGAP1, FAM89A, SFTPA1, TRAPPC3L, HNRNPH3, LOC102723899,
DLX2, ANKRD1, BCL6, VSIG4, MTFR1L, ADGRF2P, ZDHHC16, IL21R, PRPH, PFKP, RNF24, FBXO46, CES5A, BRINP2, TMEM102, MAP7, CASP16P, SLC27A1, HADH, SUN1, SALL3, PUSL1, GORAB, RAD23B, TRMU,
PTPDC1, KLHL20, ZC2HC1A, MMP20, SNAI1, GPR34, ZNF638, MAP10, TLR1, OXTR, ZNF780B, SULT2B1, NME7, FAM135A, NDUFAF8, FXR2, CFAP69, ZSWIM6, HOXA5, DMRT1, PADI1, AADACL4, LCN6, EHHADH, EIF3E,
VAMP7, ZNF672, RBM12B, CHRND, PROK2, SLC37A1, GPR139, PIAS2, SLC39A2, RINL, PGK2, CACNG2, ACP3, C1orf53, FSTL5, FSTL4, PSME4, LHFPL6, AP3D1, GYPC, EXOSC5, HNRNPL, METTL24, CD40LG, SLC16A8,
BTG1, SCUBE2, DEUP1, ARK2C, PIP4K2C, STK40, KCTD2, PAK6, ELP5, C19orf67, ELFN2, PRCC, GADD45A, CLIC1, CDC42EP1, PHF10, IGFBP1, PRDM16, KLHL7, SP4, HCN4, PDE6H, PDS5B, IL25, MAP4K1,
PICK1, CKM, TMEM131, MBD6, DOCK5, NPHS1, NUP54, CLIP4, HNRNPR, AZGP1, SYT1, CRHR1, FITM1, MITF, RAI1, PXYLP1, IFT74, ETFDH, TMEM120A, MOV10, ZNF143, AP1S3, SRD5A2, SCRT2, SYF2,
PCDH20, C6orf118, SH2B2, DLGAP2, SPIDR, RAI2, SENP1, CD300LD, CCNA2, DNASE2B, ORC2, MYBL2, SAXO1, CDHR5, DECR1, DDX19A, TBPL1, OSER1, OR52B2, NOM1, RECQL, CEP295, PIP5K1C, ABRAXAS1, EGR2,
JUP, ZC3H12A, TMEM234, PSMB9, STXBP3, KCNQ1, KDM6A, C11orf58, DGKD, TIPE1, STX2, PHPT1, CXCL14, EVC2, PRMT6, ACR, PPP1R3G, CD164

Low expression (253):
GNPAT, MKI67, MIF, FGL1, RTP2, CRAT, FOXL1, VWA1, OR7C2, ENTREP1, BLOC1S1, SPINT1, GPR108, RPP40, IL17B, RANBP6, CLDN9, PNPO, ZNF593, PUM3, PRORP, ETS1, ARHGAP17, RHBDD1, COMMD5,
MYO1C, ZNF263, ZNF565, FZR1, MRPS35, IKZF1, PTPMT1, NTRK1, STMN3, ANXA9, USP25, TRIM42, SLC35B2, INSL6, DNALI1, HCRTR1, ATP5PO, HMCES, KIF15, EIF4A3, DPH6, ANKMY2, ABHD15, MPND, GTF3C2,
CTSB, CYP26B1, INTS9, FBLN1, HSD11B1, ZFYVE19, GAS6, MFSD6, ZNF346, HOXD9, ADAMTS2, ANAPC4, SST, CMTM4, FGF13, NR1D1, DGKQ, KLF7, NUP43, DBT, CSTA, STMN4, HDAC8, TNFRSF12A, YWHAQ,
GTF2B, GNG3, NMRK2, TMEM219, HCAR1, ATP5MC3, SATB1, CIAO1, TSC22D4, MRPL35, SCNN1G, NDN, HSPB7, TAF13, REEP5, IRF9, SMARCA2, MBLAC2, CA9, PLIN5, DCTD, HOXC9, ATP5IF1, CTPS1, GAS1,
NR3C1, SIX1, ALDH18A1, ZNF341, GPR137, GBP2, TMED4, CHLSN, TMEM186, PDCL3, SDK1, ABHD14B, CRLF2, MAPK10, PTCHD3, ANKRD33, SSR1, CREB3L3, KLC2, MAFK, RIPPLY3, PHOSPHO2, SLC25A11, NDUFV2, SLC29A1,
ETFA, ZNRF4, KCTD10, RASSF6, ASPG, PVALB, MUS81, ANKRD65, POU2AF1, DBNL, GNG12, NIT2, MEGF11, C4orf33, COL15A1, CD1D, ENTPD6, AJUBA, APMAP, DDX39A, ANKRD24, RDH12, PIGY, MITD1, SYT3,
LRRC52, CHD2, CYP4F22, TRIM28, TRIM2, HIGD1B, PICALM, MSMO1, GGN, STC2, E2F6, NDUFC2, AAMDC, PLLP, WASHC1, EEF2, RRP12, HAX1, RELA, TMEM50B, KDM4D, TEX30, ACSL1, PCYOX1, SEPTIN5,
MARK4, CNR1, AGRP, ENTPD1, MAPK9, RNH1, SLC18A1, OPN1SW, SLC39A14, C10orf88, IMPG1, ZNF665, OR52D1, BMAL1, SPACA7, HECTD2, RAN, PPFIBP2, LHX1, PYCR3, SLC35A5, HINFP, CCT8L2, SLC19A1, YWHAZ,
NPBWR1, MRPS31, MRPS34, ECEL1, NEXN, ONECUT1, ELMOD1, PDLIM2, EMC3, ATL3, MED31, ZBTB24, ATP5MC1, CLIC6, AKR7A2, SPRYD4, HEMK2, EIF4G3, SYT13, STRC, KANK2, MMAA, BMP4, GRP, DPEP3,
FAM199X, MKLN1, ENDOD1, VDAC3, APLNR, ST8SIA4, HMX3, ZSWIM1, FH, KCNJ16, SHISA2, PGPEP1L, GNB2, LMBR1L, NFKBIE, CACNA2D3, INSL5, RAB30, PPA1, ACTR2, MCRIP2, TRABD, VPS28, F3, SYNGR3,
HAPLN4, HTR1B, HGH1
